Dmel\CG8089 (uncharacterized protein)
Drosophila melanogaster, TFLink, small- and large-scale evidence

Targets (10):
- RpL7 (Ribosomal protein L7)
- CIA30 (Complex I intermediate-associated protein, 30 kDa)
- Ugalt (UDP-galactose transporter)
- eIF2Bbeta (eukaryotic translation initiation factor 2B subunit beta)
- lace (lace)
- PlexB (Plexin B)
- CG18081 (uncharacterized protein)
- Ripalpha (RPA-interacting protein alpha)
- ph-p (polyhomeotic proximal)
- anne (anne boleyn)
